Gene list: TG(15:0/24:1(15Z)/20:2n6)
Species: Homo sapiens
Database: Harmonizome dataset HMDB Metabolites of Enzymes
Link: http://www.hmdb.ca/metabolites/HMDB43382
Set type: metabolite
Association: protein-metabolite associations by manual literature curation
Measurement: association by literature curation

Genes (34):
- APOA1 (apolipoprotein A1)
- APOA4 (apolipoprotein A4)
- APOA5 (apolipoprotein A5)
- APOB (apolipoprotein B)
- APOC3 (apolipoprotein C3)
- APOE (apolipoprotein E)
- CD36 (CD36 molecule (CD36 blood group))
- CEL (carboxyl ester lipase)
- CES1 (carboxylesterase 1)
- CETP (cholesteryl ester transfer protein)
- CPT1A (carnitine palmitoyltransferase 1A)
- CPT1B (carnitine palmitoyltransferase 1B)
- CPT2 (carnitine palmitoyltransferase 2)
- DGAT1 (diacylglycerol O-acyltransferase 1)
- DGAT2 (diacylglycerol O-acyltransferase 2)
- LIPA (lipase A, lysosomal acid type)
- LIPC (lipase C, hepatic type)
- LIPE (lipase E, hormone sensitive type)
- LIPF (lipase F, gastric type)
- LIPG (lipase G, endothelial type)
- LPL (lipoprotein lipase)
- MGLL (monoglyceride lipase)
- MOGAT1 (monoacylglycerol O-acyltransferase 1)
- MOGAT2 (monoacylglycerol O-acyltransferase 2)
- MOGAT3 (monoacylglycerol O-acyltransferase 3)
- MTTP (microsomal triglyceride transfer protein)
- P4HB (prolyl 4-hydroxylase subunit beta)
- PLB1 (phospholipase B1)
- PNLIP (pancreatic lipase)
- PNLIPRP1 (pancreatic lipase related protein 1)
- PNLIPRP2 (pancreatic lipase related protein 2 (gene/pseudogene))
- PNPLA3 (patatin like domain 3, 1-acylglycerol-3-phosphate O-acyltransferase)
- PNPLA4 (patatin like domain 4, phospholipase and triacylglycerol lipase)
- SLC27A1 (solute carrier family 27 member 1)
